# PMC9013128-NIHMS1795992-supplement-4.xlsx-SKmel147 ARID2 KO Upregulated-Gene Name ARID2

Organism: Homo sapiens
Source: Enrichr library Rummagene transcription factors
Set type: gene sets mined from supplementary tables of open-access papers
Resource: https://rummagene.com/

Genes (826):
ASIC1 SPIRE2 HOXA3 HMCN1 ADORA2B SORBS1 DACT1 CORIN SCG2 TTC3 PTCHD4 LPAR6 YBEY PXYLP1 IFFO2 ADARB1 TNFRSF10B FLNC FAM114A2 PXK IGIP SPR ATP11A TRIM62 ZNF706
SYNE1 DNAJC3 MMP16 FOS MSL1 WWTR1 MPIG6B DCLK2 CLCN3 SLC39A6 DNASE1L1 PLCE1 UMAD1 SDC3 FGD6 MTIF3 LGMN CCDC126 RASSF8 CAV2 PARP4 ATP6V0A4 HLA-DRB4 TIMMDC1 TGFBR3
KLHL36 MILR1 GFUS MTFR1L CD59 PLEKHG1 TMEM131 TGFA PGPEP1 STAMBP CABYR PWWP3B COMMD6 MID2 ALPK3 PPIB USF3 MYO18A KIAA1549L FUT2 MAGEA9B SLC25A20 PHF20L1 DDB2 TNFRSF9
BTN2A3P INSR GATD3 CXCL6 SP110 UBASH3B GOLGA7B JADE2 KCND1 PNRC1 DISP1 ZNF641 MAP3K9 MORN4 ANKRD29 LRCH3 KIRREL3 SYNGR1 MCC TAS2R10 FKBP14 FAM78A MYO5A SERINC5 SNX1
ATF6B DOCK6 RAB6B DNASE2 CXCL5 CMTM6 LRATD2 TNFSF9 PPFIBP1 CAND2 KYAT3 TIMP1 PDGFD PRICKLE2 PHF14 TRAPPC9 KAT2A GULP1 CHURC1 TRPC1 TMEM63B RARB DRD2 PSME2 ADGRB2
PPM1H INPP5F TOB1 EGR2 PKD1L2 EVI2B ETHE1 CFAP70 IRF2 ACVR1 NTPCR ERN1 S100Z CTNND1 SOCS7 BLK TET2 PTPRE FAM8A1 CPQ PKD2 GABPA GPSM2 MINAR1 TMEM59
BECN1 SLC39A11 RTL9 MARVELD1 IFIT2 GRIK2 RMDN1 BUB1B-PAK6 NRG2 ATF3 HTR7 HIPK3 MANF CCDC40 MEIS3 LIPA GXYLT2 PIP5KL1 ETV6 TCTN3 SLITRK6 SGK1 MFSD12 ITGB8 CCDC159
USP47 EI24 PCDHB2 ANKMY2 SMAD2 ETFB TGFB3 PCGF1 ABCA5 SLC37A1 ADAM19 BBS9 FAT4 ARRB1 PTGES DDR1 TRAF4 RNF39 BBC3 ZNF827 SHC4 DCAKD CDH19 ADAMTS14 SLC23A2
PTPRJ CUTA MSI2 SLC2A12 BTN2A1 GMPR2 WNK1 PAK6 FUCA1 MEIS3P1 NFASC SLCO5A1 FHL2 DPCD TMEM87B MAGI2 MYOF FCRLA GABARAPL1 ENDOD1 TMEM50B PHACTR4 ACVR2A SERPINB2 MPPE1
CYFIP2 RNF150 TSKU TANGO6 SAT1 RCAN1 HLA-DRA FBXO16 CREBRF RIPK2 TRIQK S1PR2 CHP1 EYA1 ZNF346 BIVM FAM168A NQO1 ADGRE1 HLA-DRB5 TMEM67 RRM2B HLA-DQA1 BICD1 COQ2
KIAA1549 SYNJ1 GALNT10 AGO4 FGF12 CUL4B PAM UBFD1 ZNF652 AGK RDX PDE8A NLGN2 CA11 XPC ASAP3 VIPAS39 MAPT NICN1 MAP3K7CL VPS13B IRF2BPL TRIM13 EXOC6B IFITM2
VAMP2 MAGEA3 WDR17 IL1A YWHAZ ADAM22 HLF CAT CHD3 ARL14EPL PMP22 CYP1A1 TFAP2A KLF9 BBS2 ALOXE3 THBS1 ITPR2 GPC6 FRRS1 TRIM9 HLA-DQA2 DLG1 IL1RAP BMERB1
PLA2G12A FAM120B JHY PRSS12 GPRC5A IPO5 FIBCD1 TBC1D7 SP140L MXI1 AOC2 SIAE BCL2L2 AGL APP EIF2AK4 CNIH2 MMP2 ZNF558 GTF2I HOXB7 EDA2R PTEN DENND4A NDUFA1
NOTCH2 C1RL ATP7A MIEN1 SOX4 CPNE2 NDRG4 KYNU FBXO36 DOCK1 STON1 ITSN2 NXPE3 PCDHB3 STX8 FCHSD1 FBXO32 MAGEA8 NDRG3 SNTB1 AHCYL2 CEP70 SLC44A2 SMAD3 MATCAP2
PCDH1 CLSTN3 RGS9 RRAGB PDE8B SYTL2 C1R HAS3 TMEM127 NHLH2 SSH2 TMEM145 OAZ2 EEIG2 ZNF512 ENPEP PHF11 TOGARAM1 EFR3A ZNF697 BSN ACTA2 IFT81 BMF LNPEP
LRP6 COL4A5 TNFRSF25 FOXJ2 PCNX1 DHRS1 MAP3K15 IFITM3 TTYH2 RNF182 SIDT2 STON1-GTF2A1L IFT20 SEMA3C SLC2A3 FBXL17 CGN COPS7A MAN1A2 FLRT3 KSR2 NR3C1 NKIRAS2 SRA1 PSD3
PIP4P2 ARHGEF17 DUSP16 ASPHD1 SYP RALGAPA1 SERPINB6 MEIS3P2 FBXL2 CEACAM21 ITGB5 SPOCK1 IL17D ZNF219 PHF21B DAB2 EML3 KLF12 ST3GAL5 CERS4 SHFL ATOSA BLVRB MERTK FECH
SLC26A2 TMTC2 F12 PARP9 RGS16 SNAI2 GDAP1 TEF SEC24C CNNM2 NFATC2 TRIM69 PPFIA3 TSPAN9 GSTT1 ACADSB ZBTB46 IL18R1 DEPTOR CHODL TP53INP2 PLA2G4C GABARAPL3 ALG12 USP5
GOLGA5 SMARCA1 G6PD RFX5 SRGAP3 LPCAT2 GABARAPL2 CASP7 CCDC32 DGKG HIVEP3 GALNT11 GHR MBD5 FMNL2 SRPX2 PTPRH PTPRN TTC23 POLH WBP1L CCDC122 POMGNT2 ZFHX4 TNFRSF10D
DPY19L4 CDON NUDT12 MAGEA6 TNFRSF10C TMEM229B COPS5 KRT14 MAGEA11 BTN2A2 HOXA5 VPS39 SLC43A2 LRP11 RHBDF2 FUT2BP GLT8D1 PLAT FDXR MMP24 ZFYVE28 LRRC23 BHLHE41 MAML2 NETO2
ATP6V0A1 MAGED1 APLP1 SKAP2 ALDH1A3 COL8A1 CACNG7 SLC4A4 OTUB2 PJA2 NPY1R STEAP3 TXNIP KLRG1 MAPK11 DYM PAK3 PRSS21 TTC12 HYKK TBKBP1 TWSG1 PITPNM3 LRRC28 ATP1A3
EFNB2 PHF21A GIPR KCTD21 ELMOD3 IL10RB CLN5 LCA5 IDS FHDC1 HEG1 RTN2 SLC12A8 SLC7A11 HBP1 SAV1 EMC3 HSBP1 SSC5D CTSL WDR72 SDF2 ATP10D CCN4 NTNG1
SLC30A4 LTBR PCDHB9 IGF1R MAGEA10 C2CD3 NFAT5 DCP1B OSBPL1A COL1A1 ERBB3 ERC1 GPER1 LAMA4 BBS12 TANC1 SLC35F1 FAXC CCPG1 SCPEP1 TDRD3 BMAL1 ORAI3 CERKL ARHGAP44
MINDY2 ZMYM2 TBXA2R MAGEA4 FOXO1 CADM2 PBX2 RIPK4 ROPN1B ARHGAP26 PLCB1 BPTF TSC22D1 ADA TGFBR2 ZNF557 HOXA1 OLFML2B PCDHB10 CD109 DECR1 HDAC1 NOVA1 PDCD4 UBAC2
KMT5B DBNDD1 ING4 SLC39A9 ENOX1 ITGA4 LYPD1 MTCL3 SLC9A7 CALR ARRDC4 FYB1 HES1 HSD17B1 ANGPTL4 PRKCH BATF2 TLCD5 TP53INP1 HIKESHI ACVR1C INTS8 ZFP90 ACOT13 SOBP
FAM3C APOM POGLUT2 MOK CLN8 GHDC HLA-DRB3 SPRY2 SHANK3 GAS7 CEMIP2 MAP2K5 POU3F2 CCDC167 POGLUT1 MYO1E CMTM7 PTPRU PPARA HLA-DMB BPGM CABLES1 TRAF3IP2 NBR1 SLC22A23
BCAS3 PEX11A OLFM2 DAXX BTG2 PPM1N PROS1 TEKTIP1 PRCP WNT5A REV3L CLMN FBXL20 MOV10 LIMA1 PANX2 WDR41 GRIN2A RMDN2 TTC19 RCBTB1 HFE SESN1 CDKN1A HLA-DRB1
HLA-DMA ELP2 GNG2 LYST SLC46A3 PER1 CDK5R2 PTK2 CMTM4 CHST11 SMAP2 VPS13C PLCG2 SASH1 SLC29A2 GPR19 UBL3 SIPA1L2 HMG20A ST3GAL4 CTSV HERC3 SEMA3A EVI5 SESN3
DAPK2 NEDD9 HOXA4 MAGEA9 ELP5 IFIH1 VPS13D SOCS5 C2CD2 EXTL2 AGBL5 TMEM135 CCDC47 IFT27 HIPK2 PAPPA KHDRBS3 LACC1 PARP16 ZFPM2 LITAF KRABD5 RIMS2 PCDHA9 TMEM106A
PARP8 MEF2C MFNG GNL1 CPEB3 KIAA0513 ZNF488 HSD17B4 TSPAN17 SYNC AHRR CTNNA2 JKAMP SGPL1 AKAP8L ATP8B3 LTBP4 IL1RAPL1 DAAM1 POPDC3 KAT2B MYPN SLC6A6 DIXDC1 ERC2
ANXA4 YPEL2 COL4A1 ERCC6 CLASP1 ATP6V1A CPOX SLC2A14 RNF170 CFAP418 HOMER2 MAPRE3 FBXL5 DHRS2 GPR158 CSRNP1 MBNL2 HECW1 FPGT UBE2H C1S APBB2 KLHL24 SLC66A3 ZHX1
DISP2 WWOX MEIS2 NREP PDK2 CARF RBM20 ROPN1 SH3RF1 TRPM4 ZMYM5 DMXL2 SP140 ADAMTS12 KDM1B SLC2A1 KIAA0930 BAZ2B LPAR2 SOX5 ARC GAB3 EGR1 LRP10 RBMS3
SNAP25 DHRS3 TANC2 PRAF2 MATN2 TNFRSF10A PIR GGACT NKAP L3HYPDH ADAM17 EXT1 ELMOD1 DHRS7 AHR MTRF1 GRK3 PEX2 ALS2CL PTGS2 RUNX3 CLIP4 PDSS2 SEC23IP MANSC1
LPCAT3

Study: PMC9013128
